# piecemeal microautophagy of the nucleus

Organism: Candida albicans SC5314
Source: Gene Ontology annotations
Aspect: biological process
Evidence codes: IBA biological aspect of ancestor

Degradation of a cell nucleus by microautophagy.

Genes annotated directly: involved in, IBA (15):
- APG7 (Apg7p)
- ATG1 (serine/threonine protein kinase)
- ATG11
- ATG12
- ATG13
- ATG15 (triglyceride lipase)
- ATG17
- ATG5
- ATG9 (autophagy protein)
- CAALFM_CR03220CA (cysteine protease)
- OBPA (oxysterol-binding protein related protein)
- OSH2
- OSH3 (oxysterol-binding protein related protein)
- SNX4 (Snx4p)
- SPO72 (Spo72p)

Identifier: GO:0034727
Synonyms: PMN
Parent terms: is a microautophagy; is a nucleophagy
